microRNA set: limbic system development
Species: Homo sapiens
Database: miEAA, miRPathDB GO Biological process mature

microRNAs (26):
hsa-miR-125a-5p, hsa-miR-126-3p, hsa-miR-133b, hsa-miR-138-5p, hsa-miR-144-3p, hsa-miR-148a-3p, hsa-miR-181a-5p, hsa-miR-186-5p, hsa-miR-200a-3p, hsa-miR-200c-3p, hsa-miR-203a-3p, hsa-miR-203a-5p, hsa-miR-205-5p, hsa-miR-214-3p, hsa-miR-22-3p, hsa-miR-221-3p, hsa-miR-29a-3p, hsa-miR-29b-3p, hsa-miR-32-5p, hsa-miR-320c, hsa-miR-377-3p, hsa-miR-429, hsa-miR-4746-5p, hsa-miR-708-5p, hsa-miR-9-5p,
hsa-miR-92b-3p
